cytoplasmic vesicle lumen
Dictyostelium discoideum, Gene Ontology annotations

The volume enclosed by a cytoplasmic vesicle.

Identifier: GO:0060205
Parent terms: is a vesicle lumen; is a intracellular organelle lumen; part of cytoplasmic vesicle
Aspect: cellular component
Evidence codes: EXP inferred from experiment; IEA electronic annotation

Genes annotated directly (1):
- alyA (hypothetical protein): located in, EXP PMID:15640146; IEA

Genes annotated directly: located in, IEA (4):
- alyB (hypothetical protein)
- alyC (hypothetical protein)
- alyD-1 (hypothetical protein)
- alyD-2 (hypothetical protein)
